# Neoplasms, Germ Cell and Embryonal

Organism: Homo sapiens
Source: DisGeNET, all sources
Class: Neoplastic Process

Score 0.3 or more (15):
POU5F1 BUB1B CD9 DMRT1 PHC1 ERCC1 ERCC4 KITLG SCNN1A SLC2A3 TRIP13 GDF3 ATF7IP NANOG DPPA3

Score below 0.1, mostly text-mined (19):
KIT NKX3-1 TSPY1 AFP BIRC5 FAS ENTPD5 CGB3 GFRA1 IGF2 IGFBP2 MYC POLG XRCC1 SRGAP2 PRSS50 BIRC7 DND1 POU5F1P3

UMLS: C0027658
